LARP1 (Homo sapiens): relations recorded in curated interaction databases

LARP1 interacts with AATF (BioGRID) [PMID 31363146]; ABT1 (BioGRID) [PMID 33961781]; ACE2 (BioGRID) [PMID 36057605]; ACTN1 (BioGRID) [PMID 35831314]; ADRM1 (BioGRID) [PMID 35831314]; AGO2 (BioGRID) [PMID 35831314]; AGR2 (BioGRID) [PMID 30575818]; AHCY (IntAct) [PMID 28877994]; ANLN (BioGRID) [PMID 31586073]; APOBEC3D (IntAct/BioGRID) [PMID 28514442, 33961781]; AR (BioGRID) [PMID 32814769]; ATF1 (BioGRID) [PMID 29884807, 35271311]; ATG16L1 (BioGRID) [PMID 30196744]; ATXN2 (BioGRID) [PMID 35831314]; AURKA (BioGRID) [PMID 23443559]; AURKB (IntAct/BioGRID) [PMID 31586073, 32707033]; BAP1 (BioGRID) [PMID 35446349]; BARD1 (BioGRID) [PMID 22990118]; BCL2L1 (IntAct/BioGRID) [PMID 21900206]; BHLHA15 (IntAct/BioGRID) [PMID 28514442]; BIRC3 (BioGRID) [PMID 30948266]; BMI1 (IntAct/BioGRID) [PMID 34316702]; BRCA1 (BioGRID) [PMID 26831064]; BRD4 (BioGRID) [PMID 31239290]; BTF3 (BioGRID) [PMID 33644029].
LARP1 interacts with BTRC (BioGRID) [PMID 36199071]; BZW1 (BioGRID) [PMID 35831314]; CALR (BioGRID) [PMID 35831314]; CAND1 (IntAct/BioGRID) [PMID 21145461]; CAP1 (BioGRID) [PMID 35831314]; CAPRIN1 (BioGRID) [PMID 35271311]; CAPZB (BioGRID) [PMID 35271311, 35831314]; CARM1 (BioGRID) [PMID 35831314]; CBX6 (BioGRID) [PMID 33961781]; CBY1 (IntAct/BioGRID) [PMID 27173435]; CCNF (BioGRID) [PMID 36114006]; CCP110 (IntAct) [PMID 35709258]; CD247 (IntAct) [PMID 24502978]; CDC34 (BioGRID) [PMID 29564676]; CDCA5 (BioGRID) [PMID 22939629]; CDH1 (BioGRID) [PMID 25468996]; CDK9 (BioGRID) [PMID 26209609]; CEP135 (IntAct) [PMID 35709258]; CEP192 (IntAct) [PMID 35709258]; CEP295 (BioGRID) [PMID 35831314]; CEP63 (IntAct) [PMID 35709258]; CFTR (IntAct) [PMID 31324722, 36012204]; CGN (IntAct/BioGRID) [PMID 27173435]; CHD3 (BioGRID) [PMID 28977666]; CHD4 (BioGRID) [PMID 28977666].
LARP1 interacts with CHMP4C (BioGRID) [PMID 31586073]; CIC (BioGRID) [PMID 29844126]; CIT (BioGRID) [PMID 31586073]; CLK2 (IntAct/BioGRID) [PMID 32707033]; CLK3 (IntAct/BioGRID) [PMID 23602568, 32707033]; CMTR1 (BioGRID) [PMID 30320910]; CNOT2 (IntAct/BioGRID) [PMID 26496610]; COPS5 (IntAct/BioGRID) [PMID 21145461]; CPEB1 (IntAct/BioGRID) [PMID 35140242]; CSNK1A1 (BioGRID) [PMID 27684187]; CSNK1G2 (IntAct/BioGRID) [PMID 32707033]; CSNK2A1 (IntAct/BioGRID) [PMID 22113938]; CTCF (BioGRID) [PMID 35271311]; CTPS1 (BioGRID) [PMID 35831314]; CTPS2 (BioGRID) [PMID 35831314]; CTTN (IntAct) [PMID 28877994]; CUL1 (IntAct/BioGRID) [PMID 21145461]; CUL2 (IntAct/BioGRID) [PMID 21145461]; CUL3 (IntAct/BioGRID) [PMID 21145461, 35563538]; CUL4B (IntAct/BioGRID) [PMID 21145461]; CUL5 (IntAct/BioGRID) [PMID 21145461]; CYLD (BioGRID) [PMID 31067453, 31762063]; DCAF15 (BioGRID) [PMID 31452512]; DCLK1 (IntAct/BioGRID) [PMID 27173435]; DDRGK1 (BioGRID) [PMID 32807901].
LARP1 interacts with DDX21 (BioGRID) [PMID 35271311, 35831314]; DDX3X (IntAct) [PMID 23986595]; DDX6 (IntAct/BioGRID) [PMID 23986595, 35271311]; DENND1A (IntAct/BioGRID) [PMID 27173435]; DGCR8 (IntAct/BioGRID) [PMID 28514442]; DHX15 (BioGRID) [PMID 35831314]; DHX9 (IntAct) [PMID 23986595]; DLD (IntAct/BioGRID) [PMID 29128334]; DOT1L (BioGRID) [PMID 35850772]; DPF2 (BioGRID) [PMID 28533407]; DRG1 (BioGRID) [PMID 35271311, 35831314]; DUSP1 (IntAct/BioGRID) [PMID 31980649]; DYNC1H1 (BioGRID) [PMID 35831314]; DYNC1LI1 (BioGRID) [PMID 35831314]; DYRK2 (IntAct/BioGRID) [PMID 32707033]; ECT2 (BioGRID) [PMID 22990118, 31586073]; EDEM1 (BioGRID) [PMID 32423001]; EFTUD2 (BioGRID) [PMID 28515276]; EIF1B (IntAct) [PMID 17353931]; EIF2S3 (BioGRID) [PMID 35271311]; EIF3A (BioGRID) [PMID 22863883]; EIF3C (BioGRID) [PMID 22863883]; EIF3E (BioGRID) [PMID 22863883]; EIF3K (BioGRID) [PMID 22863883]; EIF3L (BioGRID) [PMID 22863883].
LARP1 interacts with EIF4B (BioGRID) [PMID 35831314]; EIF4E2 (IntAct/BioGRID) [PMID 27173435]; EIF4G1 (BioGRID) [PMID 35831314]; ELAVL1 (BioGRID) [PMID 19322201]; ELAVL2 (IntAct/BioGRID) [PMID 28514442]; ELK4 (IntAct/BioGRID) [PMID 31980649]; ELOB (BioGRID) [PMID 35831314]; EMX2 (IntAct) [PMID 31585087]; EP300 (BioGRID) [PMID 33742100]; ESR1 (IntAct/BioGRID) [PMID 21182205, 33731348]; ESR2 (IntAct) [PMID 21182203]; EZH2 (BioGRID) [PMID 24457600]; FAM120A (BioGRID) [PMID 33961781]; FBL (IntAct/BioGRID) [PMID 29568061, 34079125]; FBXW7 (BioGRID) [PMID 33658012]; FCAR (IntAct) [PMID 31585087]; FGF13 (BioGRID) [PMID 33961781]; FGF8 (IntAct/BioGRID) [PMID 28514442]; FGFBP1 (BioGRID) [PMID 33961781]; FMR1 (IntAct) [PMID 32525608]; FOXG1 (IntAct/BioGRID) [PMID 25609649]; FOXL2 (IntAct/BioGRID) [PMID 25609649]; FOXQ1 (IntAct/BioGRID) [PMID 25609649]; FUS (IntAct/BioGRID) [PMID 27460707, 29884807, 35271311]; FZR1 (BioGRID) [PMID 33306668].
LARP1 interacts with G3BP1 (BioGRID) [PMID 26777405]; G3BP2 (BioGRID) [PMID 35271311]; GABARAP (IntAct) [PMID 20562859]; GABARAPL2 (IntAct) [PMID 20562859]; GANAB (BioGRID) [PMID 35831314]; GBF1 (BioGRID) [PMID 31519766]; GIGYF1 (IntAct/BioGRID) [PMID 27173435]; GLDC (BioGRID) [PMID 34244482]; GLE1 (BioGRID) [PMID 32460013]; GRIPAP1 (BioGRID) [PMID 35831314]; GRK5 (BioGRID) [PMID 22952844]; GSPT1 (BioGRID) [PMID 35271311, 35831314]; GSPT2 (IntAct/BioGRID) [PMID 28514442, 33961781]; H1-1 (IntAct/BioGRID) [PMID 26186194, 28514442, 33961781]; H1-4 (IntAct/BioGRID) [PMID 28514442, 33961781]; H1-7 (BioGRID) [PMID 33961781]; H2AC11 (BioGRID) [PMID 33961781]; H2AC13 (BioGRID) [PMID 33961781]; H2AC15 (BioGRID) [PMID 33961781]; H2AC16 (BioGRID) [PMID 33961781]; H2AC17 (BioGRID) [PMID 33961781]; H3C1 (IntAct/BioGRID) [PMID 29568061]; H3C10 (IntAct/BioGRID) [PMID 29568061]; H3C11 (IntAct/BioGRID) [PMID 29568061]; H3C12 (IntAct/BioGRID) [PMID 29568061].
LARP1 interacts with H3C2 (IntAct/BioGRID) [PMID 29568061]; H3C3 (IntAct/BioGRID) [PMID 29568061]; H3C4 (IntAct/BioGRID) [PMID 29568061]; H3C6 (IntAct/BioGRID) [PMID 29568061]; H3C7 (IntAct/BioGRID) [PMID 29568061]; H3C8 (IntAct/BioGRID) [PMID 29568061]; HAPSTR1 (BioGRID) [PMID 35776542]; HBP1 (BioGRID) [PMID 29911972]; HDAC6 (BioGRID) [PMID 35676659]; HDLBP (BioGRID) [PMID 36244648]; HIF1AN (IntAct) [PMID 29426014]; HMGB1 (IntAct/BioGRID) [PMID 29721183]; HNRNPA1 (IntAct/BioGRID) [PMID 25324306, 26186194, 28514442]; HNRNPA3 (BioGRID) [PMID 35831314]; HNRNPC (BioGRID) [PMID 33961781]; HNRNPCL1 (BioGRID) [PMID 33961781]; HNRNPD (BioGRID) [PMID 26318153]; HNRNPDL (IntAct/BioGRID) [PMID 26186194, 28514442]; HNRNPF (BioGRID) [PMID 35831314]; HNRNPH1 (BioGRID) [PMID 26760575]; HNRNPL (BioGRID) [PMID 28611215]; HNRNPM (BioGRID) [PMID 35831314]; HNRNPU (IntAct/BioGRID) [PMID 26496610]; HNRNPUL2 (BioGRID) [PMID 33961781]; HOXA2 (IntAct) [PMID 35016035].
LARP1 interacts with HSF1 (BioGRID) [PMID 36339263]; HSPA8 (BioGRID) [PMID 27684187]; HSPH1 (BioGRID) [PMID 35831314]; IFI16 (BioGRID) [PMID 25693804, 31665637]; IGF2BP2 (IntAct) [PMID 23986595]; IL17B (BioGRID) [PMID 33961781]; ILF2 (IntAct/BioGRID) [PMID 23986595, 26186194, 28514442, 33961781]; ILF3 (IntAct/BioGRID) [PMID 23986595, 35271311]; IMPDH2 (BioGRID) [PMID 35831314]; INS (BioGRID) [PMID 32457219]; IPO5 (BioGRID) [PMID 35831314]; IPO9 (BioGRID) [PMID 35831314]; ITGA4 (BioGRID) [PMID 22623428]; IVNS1ABP (BioGRID) [PMID 23825951]; JUN (IntAct) [PMID 25609649]; KASH5 (IntAct/BioGRID) [PMID 25416956]; KCTD3 (IntAct/BioGRID) [PMID 27173435]; KIF13B (IntAct/BioGRID) [PMID 27173435]; KIF14 (BioGRID) [PMID 31586073]; KIF20A (BioGRID) [PMID 31586073]; KIF23 (BioGRID) [PMID 31586073]; KIF5B (BioGRID) [PMID 35831314]; KLC1 (BioGRID) [PMID 35831314]; KLC2 (BioGRID) [PMID 35831314]; KLF15 (IntAct/BioGRID) [PMID 35140242].
LARP1 interacts with KLF16 (IntAct/BioGRID) [PMID 35140242]; KLF4 (IntAct/BioGRID) [PMID 35140242]; KLF5 (IntAct/BioGRID) [PMID 35140242]; KLF8 (IntAct/BioGRID) [PMID 35140242]; KRR1 (BioGRID) [PMID 33961781]; KSR1 (IntAct/BioGRID) [PMID 27173435]; LARP1B (IntAct/BioGRID) [PMID 28514442, 33961781]; LARP4 (BioGRID) [PMID 35831314]; LARP4B (BioGRID) [PMID 33961781]; LARP7 (BioGRID) [PMID 29845934]; LIMA1 (IntAct/BioGRID) [PMID 27173435]; LIN28A (IntAct/BioGRID) [PMID 24778252, 24981860, 33961781, 34816099]; LIN28B (BioGRID) [PMID 33961781]; LRFN1 (IntAct/BioGRID) [PMID 27173435]; LRPPRC (BioGRID) [PMID 35831314]; LRRC31 (BioGRID) [PMID 33005030]; LRRC59 (BioGRID) [PMID 32788342]; LRRK2 (IntAct) [PMID 31046837]; LUC7L (IntAct/BioGRID) [PMID 26186194, 28514442]; LUC7L2 (IntAct/BioGRID) [PMID 26186194, 28514442]; MAFB (BioGRID) [PMID 31822558]; MAGEL2 (BioGRID) [PMID 34265304]; MAGI1 (IntAct/BioGRID) [PMID 27173435]; MAP4 (BioGRID) [PMID 35831314]; MAPRE1 (BioGRID) [PMID 35271311].
LARP1 interacts with MAPT (IntAct) [PMID 35063084]; MAST1 (IntAct/BioGRID) [PMID 32707033]; MAST3 (IntAct/BioGRID) [PMID 27173435]; MATR3 (BioGRID) [PMID 29884807]; MCM3 (BioGRID) [PMID 35831314]; MCM5 (BioGRID) [PMID 35831314]; MCMBP (BioGRID) [PMID 35831314]; MEN1 (BioGRID) [PMID 35850772]; MEPCE (BioGRID) [PMID 29845934]; METAP2 (BioGRID) [PMID 35271311]; MKRN1 (BioGRID) [PMID 31640799, 32460013]; MKRN2 (BioGRID) [PMID 32460013]; MKRN3 (BioGRID) [PMID 32460013]; MLST8 (BioGRID) [PMID 25940091]; MNDA (IntAct/BioGRID) [PMID 25665578]; MOB3C (BioGRID) [PMID 37536630]; MOV10 (BioGRID) [PMID 30833792]; MTMR1 (BioGRID) [PMID 35831314]; MTOR (BioGRID) [PMID 25940091, 35831314]; MYBBP1A (BioGRID) [PMID 33961781]; MYC (BioGRID) [PMID 35013218]; MYCN (BioGRID) [PMID 35013218]; NAA35 (BioGRID) [PMID 35831314]; NAA40 (BioGRID) [PMID 33916271]; NAPA (IntAct) [PMID 28877994].
LARP1 interacts with NAPG (IntAct) [PMID 28877994]; NBEAL2 (IntAct) [PMID 29187380]; NCAPH (BioGRID) [PMID 35271311]; NCBP1 (IntAct/BioGRID) [PMID 32960270, 35831314]; NCBP3 (IntAct) [PMID 32960270]; NDN (IntAct/BioGRID) [PMID 32529326]; NEIL1 (BioGRID) [PMID 33961781]; NEK7 (IntAct/BioGRID) [PMID 32707033]; NFKB1 (BioGRID) [PMID 35831314]; NFX1 (BioGRID) [PMID 17267499, 31059266, 32460013]; NIFK (IntAct/BioGRID) [PMID 26186194, 28514442]; NLRP2 (BioGRID) [PMID 26344197]; NOL12 (IntAct/BioGRID) [PMID 26186194, 28514442]; NOP56 (IntAct/BioGRID) [PMID 26496610]; NPM1 (IntAct/BioGRID) [PMID 26496610, 35271311]; NR2C2 (BioGRID) [PMID 30463901]; NRBP1 (BioGRID) [PMID 35831314]; NTRK1 (BioGRID) [PMID 25921289]; NUP42 (BioGRID) [PMID 33961781]; NUP43 (BioGRID) [PMID 26912792]; OASL (BioGRID) [PMID 30833792, 33961781]; ODF2 (IntAct) [PMID 35709258]; OPTN (BioGRID) [PMID 33545068]; PABPC1 (BioGRID) [PMID 25940091, 29395067, 35831314]; PABPC4 (BioGRID) [PMID 24981860, 35271311].
LARP1 interacts with PABPC5 (BioGRID) [PMID 33961781]; PABPN1 (IntAct) [PMID 23986595]; PAGE4 (BioGRID) [PMID 32698014]; PAIP1 (BioGRID) [PMID 33961781, 35271311]; PAIP2B (BioGRID) [PMID 33961781]; PAXIP1 (BioGRID) [PMID 22990118]; PBK (BioGRID) [PMID 35831314]; PHB1 (BioGRID) [PMID 27025967]; PHGDH (IntAct) [PMID 28877994]; PHLPP1 (BioGRID) [PMID 33397691]; PIH1D1 (BioGRID) [PMID 28515276]; PIK3R2 (IntAct) [PMID 28169297]; PINK1 (BioGRID) [PMID 31300519]; PIP4K2A (BioGRID) [PMID 35831314]; PIP4K2C (BioGRID) [PMID 35831314]; PLEKHA4 (BioGRID) [PMID 31091453]; PLEKHA7 (IntAct) [PMID 28877994]; PLK3 (IntAct/BioGRID) [PMID 32707033]; PLS3 (BioGRID) [PMID 35831314]; PML (BioGRID) [PMID 34795231]; PPAN (IntAct/BioGRID) [PMID 28514442]; PPM1H (IntAct/BioGRID) [PMID 27173435]; PPP1CA (BioGRID) [PMID 35831314]; PPP1CB (BioGRID) [PMID 35831314]; PPP1CC (BioGRID) [PMID 30344098].
LARP1 interacts with PPP2R1A (BioGRID) [PMID 35831314]; PRC1 (BioGRID) [PMID 31586073]; PRKN (BioGRID) [PMID 35509820, 35987950]; PRMT1 (BioGRID) [PMID 34728620]; PRR11 (IntAct/BioGRID) [PMID 26186194, 28514442]; PRR3 (BioGRID) [PMID 33961781]; PSKH1 (IntAct/BioGRID) [PMID 32707033]; PSMA6 (BioGRID) [PMID 35831314]; PSMD10 (BioGRID) [PMID 35831314]; PSMD11 (BioGRID) [PMID 35831314]; PSMD13 (BioGRID) [PMID 35831314]; PSMD14 (BioGRID) [PMID 35831314]; PSMD7 (BioGRID) [PMID 35831314]; PSME1 (BioGRID) [PMID 35831314]; PSPC1 (BioGRID) [PMID 35271311]; PURA (BioGRID) [PMID 35831314]; PURG (BioGRID) [PMID 33961781]; PYHIN1 (BioGRID) [PMID 28077445]; RABGAP1 (BioGRID) [PMID 35831314]; RACK1 (BioGRID) [PMID 35271311]; RAD50 (BioGRID) [PMID 35831314]; RAF1 (BioGRID) [PMID 36244648]; RARA (BioGRID) [PMID 26496610, 35271311]; RB1CC1 (BioGRID) [PMID 34226595]; RBM39 (BioGRID) [PMID 28302793, 35271311].
LARP1 interacts with RBM42 (BioGRID) [PMID 35271311]; RBM45 (IntAct/BioGRID) [PMID 26979993]; RBM47 (BioGRID) [PMID 33961781]; RBM4B (BioGRID) [PMID 33961781]; RBM8A (BioGRID) [PMID 35271311]; RBMS2 (BioGRID) [PMID 33961781]; RBMX (BioGRID) [PMID 35831314]; RC3H1 (BioGRID) [PMID 23663784, 26170170, 30209976]; RC3H2 (BioGRID) [PMID 23663784, 30209976]; RDX (BioGRID) [PMID 35831314]; RECQL4 (BioGRID) [PMID 29229926]; REXO4 (BioGRID) [PMID 33961781]; RHBDD1 (BioGRID) [PMID 31177093]; RHBDF2 (BioGRID) [PMID 31177093]; RMC1 (IntAct/BioGRID) [PMID 33144569]; RNF113A (BioGRID) [PMID 35819319]; RNF123 (BioGRID) [PMID 29676528]; RNF2 (BioGRID) [PMID 24457600]; RNF31 (BioGRID) [PMID 27545878]; RNF43 (BioGRID) [PMID 35676246]; RNH1 (BioGRID) [PMID 35831314]; RPAP3 (BioGRID) [PMID 35831314]; RPL10 (IntAct/BioGRID) [PMID 26496610, 33961781]; RPL11 (BioGRID) [PMID 35271311]; RPL17 (BioGRID) [PMID 33961781].
LARP1 interacts with RPL26 (BioGRID) [PMID 33961781]; RPL29 (BioGRID) [PMID 25940091]; RPL31 (BioGRID) [PMID 33961781]; RPL35 (BioGRID) [PMID 33961781]; RPL36AL (BioGRID) [PMID 33961781]; RPL5 (BioGRID) [PMID 35271311]; RPL6 (IntAct/BioGRID) [PMID 26186194, 28514442]; RPLP0 (BioGRID) [PMID 33961781]; RPN1 (IntAct) [PMID 28877994]; RPRD1B (IntAct) [PMID 28877994]; RPS10 (BioGRID) [PMID 22863883, 35831314]; RPS11 (BioGRID) [PMID 35271311]; RPS12 (BioGRID) [PMID 22863883]; RPS13 (BioGRID) [PMID 22863883]; RPS14 (BioGRID) [PMID 22863883]; RPS16 (BioGRID) [PMID 22863883, 35271311]; RPS18 (BioGRID) [PMID 22863883]; RPS19 (BioGRID) [PMID 33961781]; RPS2 (BioGRID) [PMID 33961781]; RPS20 (BioGRID) [PMID 34079125, 35831314]; RPS29 (BioGRID) [PMID 22863883]; RPS3 (BioGRID) [PMID 22863883, 35831314]; RPS3A (BioGRID) [PMID 22863883, 33961781]; RPS4X (BioGRID) [PMID 22863883]; RPS5 (BioGRID) [PMID 22863883].
LARP1 interacts with RPS6 (BioGRID) [PMID 33961781]; RPS8 (BioGRID) [PMID 22863883, 33961781]; RPS9 (BioGRID) [PMID 22863883]; RPSA (IntAct/BioGRID) [PMID 28877994, 33961781]; RPSA2 (BioGRID) [PMID 33961781]; RPTOR (BioGRID) [PMID 25940091, 35831314]; RRAGC (BioGRID) [PMID 35831314]; RRBP1 (IntAct) [PMID 28877994]; RRP1B (IntAct/BioGRID) [PMID 19710015]; RSPRY1 (IntAct) [PMID 28877994]; RTKN (IntAct/BioGRID) [PMID 27173435]; RYBP (IntAct) [PMID 34316702]; SAFB (IntAct) [PMID 28877994]; SAP130 (BioGRID) [PMID 35831314]; SART3 (IntAct/BioGRID) [PMID 28514442]; SDC4 (IntAct) [PMID 28877994]; SEC13 (IntAct) [PMID 28877994]; SEC23A (IntAct) [PMID 28877994]; SEC23B (IntAct) [PMID 28877994]; SEC24C (IntAct) [PMID 28877994]; SEH1L (IntAct) [PMID 28877994]; SEMA7A (IntAct) [PMID 28877994]; SEPHS1 (IntAct) [PMID 28877994]; SEPTIN2 (IntAct) [PMID 28877994]; SEPTIN7 (IntAct) [PMID 28877994].
LARP1 interacts with SERBP1 (BioGRID) [PMID 34079125]; SERPINH1 (IntAct) [PMID 28877994]; SET (IntAct) [PMID 28877994]; SETD1A (IntAct) [PMID 28877994]; SF1 (IntAct) [PMID 28877994]; SFN (IntAct/BioGRID) [PMID 35831314, 36931259]; SFPQ (IntAct) [PMID 28877994]; SGF29 (IntAct) [PMID 28877994]; SGTA (IntAct) [PMID 28877994]; SH3GL1 (IntAct) [PMID 28877994]; SH3KBP1 (IntAct) [PMID 28877994]; SH3PXD2A (IntAct/BioGRID) [PMID 27173435]; SHFL (BioGRID) [PMID 35831314]; SHKBP1 (IntAct) [PMID 28877994]; SIPA1L1 (IntAct/BioGRID) [PMID 27173435]; SIPA1L3 (IntAct) [PMID 28877994]; SIRT6 (BioGRID) [PMID 34244565]; SIRT7 (BioGRID) [PMID 22586326]; SLBP (IntAct) [PMID 28877994]; SLC25A10 (BioGRID) [PMID 22939629]; SLK (BioGRID) [PMID 35831314]; SMN1 (IntAct) [PMID 28877994]; SMN2 (IntAct) [PMID 28877994]; SMS (BioGRID) [PMID 35831314]; SMTN (IntAct) [PMID 28877994].
LARP1 interacts with SNAI1 (BioGRID) [PMID 29331416]; SNCA (BioGRID) [PMID 36634849]; SNIP1 (BioGRID) [PMID 26186194]; SNRNP70 (IntAct/BioGRID) [PMID 28514442, 28877994, 29802200, 33961781]; SNRPC (BioGRID) [PMID 33961781]; SNW1 (IntAct) [PMID 28877994]; SNX9 (IntAct) [PMID 28877994]; SORBS1 (IntAct) [PMID 28877994]; SORBS2 (IntAct) [PMID 28877994]; SOX2 (IntAct/BioGRID) [PMID 23667531]; SPINT1 (IntAct) [PMID 28877994]; SPTAN1 (IntAct/BioGRID) [PMID 28877994, 35831314]; SPTBN1 (IntAct/BioGRID) [PMID 28877994, 35831314]; SQSTM1 (IntAct) [PMID 28877994]; SRC (IntAct) [PMID 28877994]; SRGAP2 (IntAct/BioGRID) [PMID 27173435]; SRP19 (BioGRID) [PMID 35271311]; SRP68 (BioGRID) [PMID 35271311]; SRP72 (BioGRID) [PMID 35271311]; SRP9 (BioGRID) [PMID 35271311]; SRPK1 (IntAct/BioGRID) [PMID 23602568]; SRRM2 (IntAct) [PMID 28877994]; SRRT (IntAct) [PMID 28877994]; SRSF1 (BioGRID) [PMID 33961781]; SRSF3 (BioGRID) [PMID 33961781, 35831314].
LARP1 interacts with SRSF4 (BioGRID) [PMID 33961781]; SRSF5 (BioGRID) [PMID 33961781]; SRSF6 (BioGRID) [PMID 33961781]; SRSF7 (BioGRID) [PMID 33961781]; SRSF9 (BioGRID) [PMID 35831314]; SSB (BioGRID) [PMID 35271311]; SSR1 (IntAct) [PMID 28877994]; ST13 (BioGRID) [PMID 35831314]; STAU1 (BioGRID) [PMID 36232890]; STK26 (BioGRID) [PMID 35831314]; STOML2 (IntAct) [PMID 28877994]; STON2 (IntAct) [PMID 28877994]; STRBP (IntAct/BioGRID) [PMID 28514442]; SURF2 (IntAct/BioGRID) [PMID 26186194, 28514442]; SUZ12 (BioGRID) [PMID 24457600]; SYK (IntAct/BioGRID) [PMID 32707033]; TACC2 (BioGRID) [PMID 35831314]; TAF15 (BioGRID) [PMID 29884807]; TARDBP (BioGRID) [PMID 20020773]; TAX1BP1 (BioGRID) [PMID 33545068]; TESK2 (IntAct/BioGRID) [PMID 27173435]; TFG (BioGRID) [PMID 35831314]; TGM2 (BioGRID) [PMID 35831314]; THAP3 (BioGRID) [PMID 33961781]; TIPARP (BioGRID) [PMID 35439318].
LARP1 interacts with TNIP2 (BioGRID) [PMID 27609421]; TNNT1 (IntAct/BioGRID) [PMID 21900206]; TOP1 (BioGRID) [PMID 35271311]; TRA2A (IntAct/BioGRID) [PMID 26186194, 28514442, 33961781]; TRIM14 (BioGRID) [PMID 29053956]; TRIM16 (BioGRID) [PMID 35831314]; TRIM25 (IntAct/BioGRID) [PMID 28169297, 29117863]; TRIM28 (BioGRID) [PMID 35831314]; TRIM31 (BioGRID) [PMID 34650049]; TRIM33 (BioGRID) [PMID 35831314]; TRIM67 (BioGRID) [PMID 36215168]; TSG101 (BioGRID) [PMID 19542561]; TSN (BioGRID) [PMID 35831314]; U2AF2 (BioGRID) [PMID 26641092]; UCHL5 (BioGRID) [PMID 35831314]; UFL1 (BioGRID) [PMID 32807901]; USP10 (BioGRID) [PMID 32382008]; USP48 (BioGRID) [PMID 35831314]; VCAM1 (IntAct) [PMID 22623428]; VIM (BioGRID) [PMID 35831314]; VIRMA (BioGRID) [PMID 29507755]; WASL (BioGRID) [PMID 35831314]; WDR44 (BioGRID) [PMID 35831314]; WDR5 (BioGRID) [PMID 33022573]; WDR77 (BioGRID) [PMID 28977470].
LARP1 interacts with WWP2 (BioGRID) [PMID 31048545]; YBX1 (IntAct/BioGRID) [PMID 23986595, 25497084, 33961781]; YBX2 (BioGRID) [PMID 33961781]; YWHAB (IntAct/BioGRID/HPRD) [PMID 15324660, 17353931, 24255178, 35271311, 35831314, 36931259]; YWHAE (IntAct/BioGRID) [PMID 17979178, 19608861, 35271311, 36931259]; YWHAG (IntAct/BioGRID/HPRD) [PMID 15324660, 17353931, 35271311, 35831314, 36931259]; YWHAH (IntAct/BioGRID) [PMID 17979178, 35271311, 36931259]; YWHAQ (IntAct/BioGRID/HPRD) [PMID 15324660, 17353931, 35271311, 35831314, 36931259]; YWHAZ (IntAct/BioGRID/HPRD) [PMID 15161933, 15324660, 17353931, 35271311, 36931259]; ZBTB18 (IntAct) [PMID 35800763]; ZBTB21 (IntAct/BioGRID) [PMID 27173435]; ZC3H18 (BioGRID) [PMID 29298432]; ZC3H3 (IntAct/BioGRID) [PMID 26186194, 28514442, 33961781]; ZC3HAV1 (IntAct/BioGRID) [PMID 28514442]; ZCRB1 (IntAct/BioGRID) [PMID 28514442, 33961781]; ZFC3H1 (IntAct/BioGRID) [PMID 28514442]; ZNF346 (BioGRID) [PMID 33961781]; ZNF638 (IntAct/BioGRID) [PMID 27173435]; ZRANB1 (BioGRID) [PMID 35944360].
LARP1 is in a complex with PABPC1 (CORUM) [PMID 26735137]; SHFL (CORUM) [PMID 26735137].